p3 portion of parabrachial pigmented nucleus
Mus musculus (genes given as human orthologs), Harmonizome dataset Allen Brain Atlas Adult Mouse Brain Tissue Gene Expression Profiles

Set type: tissue
Association: gene-tissue associations by differential expression of gene across tissues
Measurement: gene expression by in situ hybridization

High expression (550):
ANXA1, QRICH2, NAGS, EFCAB5, NUP155, ERBB4, PLA2R1, PPP3R2, LRCH1, FGF21, DNHD1, C1orf146, SLC6A3, CMBL, FAM181B, LGALS3, LPCAT1, CHCHD1, ADGRV1, CFAP107, KCND3, KLHL1, RMDN2, KANSL1L, CRYBG2,
SHCBP1, NEDD9, ISL2, CAPN13, TTC5, IGSF10, CCDC158, SAT2, FOXA1, CREBZF, PCDHA2, TWIST2, FGF3, GLCE, GASK1A, HGD, ACRV1, PITX2, NOX4, CEBPG, NTSR1, SERPINE2, C2orf80, DRD2, PPM1N,
SACK1D, GTF2A1L, RNF135, BET1, SCN7A, NRIP2, TNFRSF10A, MBOAT1, SELP, P2RX3, QPRT, TACR3, BATF3, DNAJB8, PIGL, ABRA, FABP4, B3GALT4, BLOC1S4, CCDC138, CPXM1, LIN28B, F2R, CFAP251, CNTN1,
IQCJ, CHRNB1, LYZL4, SUFU, OR7A17, TRIM7, PLEKHF2, CANX, MED11, DECR1, CLEC4D, LRRN4CL, PNPLA2, ACTL7B, IL31RA, CD180, CFAP300, ZNF618, LRRC3B, RET, TMPRSS11A, LAIR1, RAD51B, ARRDC2, VPS28,
FAM3C, VHL, ANKRD34A, HMGCS2, RRH, CARF, METTL22, GCH1, GDPD3, MS4A8, MOSPD3, ARHGAP6, CISH, DES, STX17, AIDA, EBF3, APBA1, PLB1, OPRK1, NTF3, AP1S3, ZNF395, MAIP1, IRF6,
PTH1R, BIRC3, CD163, ORMDL3, DDC, COL11A1, TSLIG2, SDC2, SLCO1B3, ZNF622, NPBWR1, HACD1, PROM2, CAPZA1, CST5, MBD6, CHRNA5, CD19, BMP10, SERPINA11, DTX3L, RSAD2, ENPP1, NMRK1, LDOC1,
SNX4, COL19A1, DUSP2, MEX3C, SPACA7, TMTC4, CABP4, SLCO1A2, MAPK1IP1L, NTN1, SLC39A7, LRRC55, NR2E3, KRT1, ADAM28, CARMIL3, LIX1, TDRD7, TM9SF4, OR52H1, CNTNAP4, SYNGR3, SPMAP2L, FAM184A, TOP3A,
BTF3L4, MCEMP1, GRIP2, IFIT1, BRCA2, UBE2J1, CYS1, CAPN15, C14orf119, ASB15, PTCRA, REG1A, RPS27L, ARMCX3, ASB9, CFAP97, SKIDA1, IL6R, DENND2B, FAH, TIMCC, FMNL3, CES4A, TAPBPL, CCT4,
RD3, SYPL2, TBC1D4, TRNT1, NLRC3, COL4A2, XPC, INCENP, NSRP1, YDJC, FDFT1, BRD1, OASL, CTH, DLGAP5, SULT6B1, CGREF1, CDCA4, DCLRE1B, HMX3, USP37, SSBP1, CSHL1, NHLH1, NMRK2,
GGCX, DGAT1, VWA1, NAV1, CHRNG, EBPL, ASNSD1, CD247, SUSD1, KLHL29, USP29, NECAP2, IFNLR1, TRIM6-TRIM34, CHCHD5, CCDC73, PJVK, CFAP77, EN1, SDSL, ODF4, CHIT1, CHRM5, PICK1, NUPR1,
PYY, ZNF454, PTK6, SNORC, FAM81B, KMT5B, CPXM2, SYNGR1, NOTO, TMEM209, RHOC, NUP98, ADGB, PSME3, HPGD, PRORP, DDX21, PAPPA, WEE2, FCF1, RPL26, PLOD2, G6PC1, RAB44, SLC23A2,
RAB3IL1, MUC6, EPCAM, MYLK, FAM167A, NRAP, TMEM126A, RWDD4, LRIT1, TXNDC17, FABP5, AP1M2, DDX3X, CHAF1A, PRKX, GTF3C6, SCAMP4, DNTT, PALMD, SETDB2, DNAJC12, RNASE4, WWOX, KRT40, DPPA4,
TCTA, KPLCE, GPATCH2, IDI1, SAMHD1, COL9A2, DNAAF19, HDAC11, YTHDF2, CPNE1, OBI1, CHRNA1, SLC46A2, CLSTN2, PRSS50, DTD2, B4GALT4, IL1B, TEX11, UMOD, UAP1L1, COLEC12, CTNNA1, NDFIP1, CHRDL1,
A1BG, FABP3, RAPSN, C19orf53, CENPQ, SNX30, RBM11, CMKLR1, TEX12, MED19, GRP, IRGQ, ST6GALNAC3, MYOC, GHDC, SLC7A5, HJV, CASP9, GFI1, RIMKLB, CDK18, RGS17, BGN, MUC20, MOCOS,
MVK, ANKK1, POM121L2, CHRNB3, SLC39A4, AK3, GRPEL2, PRSS58, LOC102723903, NOXA1, CCT7, KCNH8, ART4, DCTN3, OR51B6, HAUS6, C4orf33, ARPC1B, ZNF180, TIMM29, BDNF, CCNJ, PLA2G10, PANX1, CDHR2,
RREB1, ASIC3, GALNTL6, MED28, RSBN1, CTNS, DAXX, CLDN7, ITGA11, CCDC127, PGPEP1L, NCAPG2, TMEM184B, GGCT, CLRN3, MAST2, ABHD4, NIM1K, CYP2F1, MRC1, PTGER2, EEF1E1, SIRT4, SMIM5, VWC2L,
NUDT15, PITHD1, WNT5A, MTIF2, LRG1, PTGER1, SCN3B, EQTN, OR1Q1, MPZL3, IL1RN, FAM161B, XRCC3, TUBGCP3, VIT, RRM2B, AP2M1, PAM, SERPINA12, RYR3, CD74, BCS1L, TEKTL1, IGFBP1, TMPRSS3,
LTBP1, JADE1, CD300C, PPIE, CDC42EP5, PRDM9, ANKS3, GABRP, GUCY2F, NT5C3A, PLCXD2, BTBD7, ITLN1, GPR65, TFR2, BBC3, HPX, AADAT, GLRA2, MTARC1, ALDH1A3, HEPHL1, AP3M1, SMPD2, DHX34,
TMEM183A, CDC14A, CCDC8, CLTRN, PIGY, PTHLH, SPATA9, RPL31, GHRHR, GAP43, PRPF40B, NSG2, RAI14, NRSN1, DNER, TMC3, JPH2, IGSF6, RGS1, HIP1R, GBP3, DENND3, OR1N2, A4GALT, RASA2,
C7, PTGDS, SPTSSB, PHOSPHO2, YEATS4, NDNF, TFAP2D, TBXT, RFC4, PKIA, BAIAP2L2, WASF3, GNB1L, G6PC3, SPATA33, PBDC1, CCDC71L, MOSPD2, SPCS1, RCHY1, MUSTN1, ATG7, CHAF1B, ZC2HC1B, NIPAL1,
HIF1A, LIN9, SERAC1, GAST, ZNF786, FGD6, RGN, VPS52, ZDHHC4, ANGPTL7, THUMPD2, INHBA, FGB, LETMD1, CRYBA2, GSTA3, DMRTA1, FBXO3, HSPA13, SCG2, PCDHB3, TGS1, FDPS, PTGFR, HK2,
PLAAT1, CDC16, GOLT1B, TEKT4, GPR22, ZNF879, NEURL2, P4HTM, AMZ1, ALDH18A1, DHRS3, SLC25A43, ECH1, BCL2, BNC2, ITGB1, ANGPTL3, DNAJC13, GNRHR, TWSG1, SLC49A4, CLCC1, ALDH1A1, ZBTB5, YWHAQ

Low expression (564):
CCDC121 ZNF608 GEN1 PIN4 MAB21L4 LMNB1 SORBS1 ZNF800 SACK1A GPR141 KLF12 ORMDL2 SOX30 FOXK1 CIC HEBP2 RNF20 PGBDF NFAM1 MAPK14 HFM1 ATL2 ITPRIP DIXDC1 OAS3
DUSP18 ELAPOR2 GIMAP6 PRADC1 DPF3 FAM149B1 HKDC1 EFHC1 CCDC110 ADGRG7 SPATA22 GRAP SLC39A2 GSKIP MDFIC SLAMF6 HIF1AN METTL4 WNK4 AMIGO3 KDM5C PIGM HES2 DSC1 SLC26A9
DPP3 PSMD8 RTN4R NIFK NCAPH MAFB CAPG PTBP3 POLD3 QRICH1 NEK7 MAP3K14 ABHD6 PRR3 SLC38A9 ULK1 JMJD6 ANGEL1 TEX56P SKA1 VAMP8 SYVN1 TTC13 ITGB1BP2 PGM5
WDR82 MYORG NPB LRRIQ3 ADGRD1 TNS4 LACTB TECRL JAZF1 DCBLD2 MEIOB TWIST1 GK PTPRS NPPC MEPE NASP ZBTB35 CEP76 KLHL41 SCN11A KLK8 RFT1 ASB11 MBIP
ARMC3 CDC40 FYCO1 PRR29 UNC45A WFDC2 DDN TMC7 SMARCA4 SNIP1 SCYL3 ZNF408 CCDC126 KRT79 XKR8 ACKR5 GAL3ST3 GDNF NLRP4 C8G ZWILCH EIF2A MRO SSTR4 CABCOCO1
PSMD12 HIVEP3 LRRN4 ERCC6L2 HIRA EYA2 TRIM11 SLURP1 CELSR1 PIM3 TMEM215 MPHOSPH10 HP KRT34 VNN1 IDE KATNIP EIF1AD DACT1 TPCN1 DNAI1 STAC JAGN1 KCNK6 GIMAP1-GIMAP5
KNL1 EDEM2 GPR63 HSF1 ADCY1 KCNS2 IL12RB2 KCNMB1 VPS13B NAPA DDIT4 GGPS1 BTBD2 PPIL4 GPR157 GML CRTAM WBP11 PTPN20 OPRD1 NPR1 COL20A1 PLEKHA4 TMEM167B CFAP184
FBXO16 C16orf46 FBXO47 FGFR1OP2 TBX4 NMNAT1 DGKI ITPA ZDHHC18 PAQR9 FAM180A PCDHGB7 TMEM174 MANBAL DNAAF5 RAB3D VPS45 CSAD FNDC3B HMGCL ZMYM1 TICAM2 ACADM SHROOM4 TRIM29
OCM CFAP299 SPIRE1 HYAL2 TMEM60 FBRSL1 ZAN KIF21B ADGRE1 MEAF6 TBXA2R ZNF474 SCNN1A TTC9B RRP9 PHIP RUNX1T1 TBP NUDT13 OAZ3 PRKCZ IL17RE TNFSF8 ACTN4 RPGRIP1L
TCP11L2 SKP2 TNFSF12 F2RL3 OSTF1 DTNA CYB5R2 CCR3 TESC EDN2 PADI4 CD40LG SNTG2 MSTN SLC46A1 MRPL4 SVOPL MTDH SLC30A3 STK10 ATG14 LGALSL TTI2 MFSD8 ATP2B1
TYW1 WDFY2 UFD1 CABLES1 RBM22 CNEP1R1 MRPL41 KCTD17 MREG ANKRD35 ABCD2 VEGFC GLP2R HUS1B MCM6 CTBP2 POLR3H CFAP69 MORC2 SF3A3 CYP4A22 SQOR BMPR1B LBR LAPTM5
SNTB2 SLC12A9 SAFB2 LARP7 FLVCR1 SCRT2 CA7 JUND SKA2 THSD7A MED9 B3GNT2 ADGRG3 MYO1F EEF1AKMT2 RBMX C17orf75 JMJD1C ADAMTS13 NAALADL1 SLCO2B1 TCAP MNAT1 ZFP62 DNAH10
CFI ZNF316 ANGPTL4 TNNI2 HOMER3 OSBPL6 SEPHS2 STARD3 CKLF DNAAF3 ATP4B IGFN1 PCDHGB3 AOPEP RTN4RL2 PLEKHG4 NHP2 KLHDC1 IFI44L NEDD1 ZNF469 CELSR2 ZBTB17 CYB5D2 SLIT3
ADORA1 IRS2 ATP10A NAALADL2 LIFR ZC3H11A KIF2B WDR54 AASDH GATAD2A LCN6 DNAL1 MAP2K7 PABPN1L REN EDAR CCR5 THRSP BDKRB2 YBX2 GPKOW ODAD3 R3HCC1L POLR2E POLI
TRIM38 CD70 IFNGR1 TM2D2 FAM228A SCTR S100A1 SPIN4 TNFAIP8 SLC17A7 LAPTM4B CSTF1 CCDC28B PIK3R6 ARHGAP32 TCEANC2 CDKN3 CDHR5 GKN2 PARP16 CCDC13 HARBI1 MOB3C BRAF ZDHHC8
RIBC1 PEDS1 GALK2 DUSP5 EIF3H RUFY4 ASXL3 CA11 PWWP2B RUVBL2 LOC100652824 SLC9A3 SLC11A1 NUP214 LRRIQ1 TAF3 FSTL4 DUOX1 PLA2G4F INAVA IQGAP3 ACTRT3 TNNT2 BFSP1 ABRAXAS1
WDR76 STRC MINDY3 ASPRV1 JPH1 MLLT10 CENPT CFAP44 RAB4B NRAS CNNM2 SLC25A40 CCR4 DHDH SERTAD1 WASF2 MRPS2 IFT20 NAALAD2 STC1 IL20RA AP4S1 CD2AP CFAP43 PIGW
ADTRP SUN3 BARX1 ZNF287 RNF4 ZNF729 KLF5 HILPDA IFT172 NUP62 SHBG PRPF39 TENT4A OR5I1 AXIN2 RHOBTB1 IHO1 ISLR2 WDR38 SEC16B SYT8 KIAA1549L PUS3 GTSF1L BRAP
CHST14 HTRA1 ABCA6 CCR9 CYP4A11 PSMB6 TADA1 RGS7BP PEBP4 HEATR3 EPC2 SHC4 SMOX GEMIN8 LY96 ROBO3 CCDC59 THOC1 MED25 FPGT RPS6KA1 PIP5K1C FEZF2 LGALS4 GPR150
KHDC4 TMEM202 RND3 YRDC MYF5 RAB7A FOXI2 ZKSCAN3 TDO2 CLEC18B S100A14 MYO3A PLEKHM2 ZIC3 CDON TOMM40 HCN1 LCMT2 CCHCR1 ZNF282 NADK DNAJB14 AKAP13 RRM2 ARL8B
TPRG1 DMRTC2 CFAP45 RNF146 COQ9 MYRF DDHD2 CDKN2A PIK3R1 GTF2A1 H2BC7 GOLGA1 FCRL1 LRRTM3 ANKRD13C ZC3H3 PGBD1 RBFOX1 PPP3CC SLC35F3 DMRT2 TNS3 FRAS1 COQ8A HDGFL2
PIWIL2 URB1 SLC29A2 REG3A KCNK5 TSSK2 HOXD3 TTLL11 DNAH11 CCDC70 RBM26 CREBBP PLCXD3 FBXW7 MAGEB5 TSLIG3B FGD4 RBP2 SALL2 VSIG4 DHRS7B TRIM40 FOXR2 KCNJ4 TSEN15
RMC1 FAT1 ZNF516 MARCHF9 ADRM1 TBC1D2 ASXL1 CYB561A3 LRRC38 CDYL PNPLA5 XPOT SP6 IL22RA1
